ZBTB7C (zinc finger and BTB domain containing 7C)
Homo sapiens, ChEA3, ARCHS4 co-expression library

Content: the 300 genes whose expression follows the factor's most closely across public RNA-seq samples

Co-expressed genes (300):
TSPAN1, SLC44A4, KLF5, FXYD3, FAM3D, AQP3, SCNN1B, TRIM29, ATP2C2, ST6GALNAC1, WFDC2, MYH14, PRR15, RAPGEFL1, TJP3, BICDL2, WDR38, PLEKHS1, FOXJ1, DUOX1, SCNN1A, GAS2L2, FUT3, CYP4B1, CD164L2,
LRRC46, CDS1, MUC20, TPPP3, B4GALNT3, ATP8B1, CFAP73, NHSL3, EHF, CCDC17, CYP2F1, RSPH1, ELF3, ADH7, SNTN, PPL, TMEM190, CCDC33, UBXN10, ZMYND10, CFAP45, KIAA1671, DNAI2, B3GNT3, VSIG2,
CIBAR2, TEKT1, LDLRAD1, CWH43, ERN2, BPIFB1, GGT6, CLXN, MS4A8, ST14, CCDC78, TMC4, CAPS, CLCA4, LRRC10B, NXPE4, SPATA18, SACK1E, ZNF750, CAPN9, FAM216B, LRRC23, POF1B, CDHR3, EPS8L1,
CDC42BPG, LY6D, CERS3, LGALS4, PKP3, LRRC71, EVPL, PERP, CAPSL, SPAG6, MYO5B, DUOXA1, CCDC190, DCDC2B, STOML3, SERPINB13, PIGR, RAB25, CELSR1, SLURP1, CXCL17, ANKRD66, LYPD3, SAXO2, TMEM54,
TMPRSS4, HSD11B2, CLIC6, CROCC2, GRHL3, NCCRP1, NWD1, DNAI1, SPINK5, ALDH3B1, MUC4, AQP5, TUBA4B, MYO1D, CFAP126, DRC1, ODAD1, PROM2, CFAP157, MSMB, CFAP65, TFF3, CIMAP3, MUC5AC, KRT13,
SLPI, ROPN1L, CFAP100, VWA3B, RHCG, NECTIN4, ALS2CL, ALDH3A1, SDCBP2, CLDN7, TFCP2L1, MAPK15, CMTM4, SPEF1, MUC1, PTK6, HR, AGR2, CLCA2, GPA33, CAPN5, ALOX15, CGN, MS4A12, CCDC146,
TGM1, DRC3, CTNND1, CASZ1, NXPE1, CRACDL, MAP3K19, DSC2, SCGB3A1, LY6G6C, CALML5, SLC22A23, KIAA1217, DTHD1, LOC102723475, TMPRSS11D, JUP, KRT20, RBM47, TRPM4, RSPH4A, PTPRF, MORN5, CD9, DNAH3,
SCARA5, GJB2, CIMIP2B, CFAP70, CEACAM5, MUC15, LYPD8, DNAAF1, DSC3, KLK13, CSTA, CEACAM7, ALDH3B2, EYA2, DNAH2, ZG16, MST1R, FER1L6, APOBEC4, CEP170B, MUC16, FHAD1, SCGB1A1, KRT4, ADH1C,
ARHGAP32, SLC26A3, SCEL, CDX1, SPINT1, CLDN3, PLA2G4F, S100P, TRAK1, KRT1, AGR3, CRTAC1, SPRR1A, ARHGEF37, DSP, TMT1A, SLC9A3, TMEM231, LORICRIN, CFAP43, DNAH10, ARHGEF5, SHROOM3, DDR1, PKP1,
CDC42EP5, PLXNB2, SERINC2, MISP, PSAPL1, GBP6, TSPAN8, SERPINB11, GRHL2, KRT78, PLXNB1, CHST9, CAST, LGALS7B, DMKN, PLEKHG7, PLEKHA7, TP63, GNA11, TGM3, KATNIP, NECTIN1, AQP8, VWA3A, PRR15L,
CEACAM1, LGALS7, CALML3, TMEM45B, TNXB, MFSD6, CLDN8, CFAP52, FANK1, PAX9, LYPD2, AHCYL2, CDC50B, ADGRF1, CFAP263, CA7, ELMO3, CLMN, IFFO2, PHGR1, TMEM238L, CFAP46, DHRS9, ESRP2, KRTDAP,
CRNN, KLK11, PCDH1, EFHC1, IRF6, ASPRV1, FAM81B, CFAP44, CHP2, NBL1, GALNT12, BAIAP2, BARX2, CFAP77, CNGA4, ENDOU, DNAH9, A2ML1, PRR29, ESRP1, HYDIN, EPN3, CLDN23, SPRR2A, MPZL2
